Organism: Rattus norvegicus
Source: Reactome, Enrichment Map gene sets
Note: members projected from human orthologs

Genes (4):
- Alox12 (arachidonate 12-lipoxygenase, 12S type)
- Alox15 (arachidonate 15-lipoxygenase)
- Alox5 (arachidonate 5-lipoxygenase)
- Ptgs2 (prostaglandin-endoperoxide synthase 2)

Pathway: Biosynthesis of DPAn-3 SPMs
Identifier: 10186963
